# Act5C (Actin 5C) (part 2 of 2)

Organism: Drosophila melanogaster
Source: TFLink, small- and large-scale evidence

Targets, continued:
fog, chm, rtet, EloB, Myo61F, CG44249, EndoU, SoxN, gish, Gr97a, CG2211, CG18815-RA, CG11597-RA, CG10543-RC, CG4293, l(2)k09022, sowah, betaCOP, CG5126, ath, mbt, CG13667-RB, Vps16B, S2P, Remo,
ATPsynbeta, for, HipHop, polybromo-RA, CG45071, CG3625, alph-RE, sens-2, CG30394, PolZ1, inv, rho-4, CG7420, PP2C, Su(var)2-10, Hacd2, mEFG1, IntS1, CG15365, Or9a, svr, Mgstl-RA, CG9945, Cadps, Start1,
Pxt, Uxs, Alg3, pths, ox, CG17600, CG33116, CG32243, CG34033, Marf, Scr, ics, Jhbp3, CG13917, InR, CG2656, coro, CG32955, CG13876-RA, ana2, spd-2, tho2, pnt, PpV, CG17612-RA,
cyst, CG31125, CG2006, Ube3a, Slc25A46a, CG6420, Cdk9, Flad1, CG33493, stx, fend, CG16787, mRpL55, CG12986, Asciz, Uba5, Asator, CG8321, Naa60, CG42372, Rpp20, Vps37B, ed, Lis-1, REPTOR,
CG32264-RB, ng4, Ogdh, vas, NHP2, Syx7, Ltn1, CG6695, CG34200, smp-30, Mtpbeta, TppII, prominin-like, Galphaq, CG33555-RA, dlp, ewg, Ubi-p5E, eIF5B, schlank, por, png, RpS27A, CG13876, Myo31DF,
CG14696, Ranbp16, CG12025, Tlk, CG8079, Uch-L5, Pyroxd1, lab, CG13004-RA, Gapdh2, Mitofilin, Cdc7, Polr2D, spdi, Klc, Nse1, barr, Pi4KIIIalpha, Vps13, HP1c, cal1, REG, CG15404, Jabba, Bet3,
Cyp6w1, spartin, CG5758, koi-RA, Stat92E, Rtnl1, Aprt, put-RA, GlcT, CG15025, Sf3b2, CG8176, Srp19, Vha36-1, Ppcs, Liprin-gamma, JhI-26, tra2, ODA-Dnal1, Gbeta5, Ephrin, CG11403, frtz, CG4025, vimar,
CG17646-RA, CG4856, CG17667-RB, pzg, sky, Snoo, lark, Ets98B, IntS14, hrm, CG31211, waw, CG32573, CG12104, mRpS35, pan, CG32813-RD, CG32133-RA, CG7231, Der-2, CG30269, hoe1, CG33691-RB, Tre1, oaf,
Mgat1, sut1, CG18507, Dlip2, CG11498, Lhr, CG42495, Ir76a, CG4829, CG30289, Vinc, HtrA2, Hsp60A, Jon65Aiv, CG11050, apt, CG46309, CG30349, CG17271, FucTB, EcR, CG12935, D2hgdh, Oatp30B-RC, Tim17b1,
Ripalpha, CG1116, CG14502, Sidpn, CG16908-RA, Ugt302C1, mfr, alphaTub84B, Actbeta, eIF2Bgamma, Taf9, Rtf1, foxo, CG2924, Ptp4E-RC, CG4267, Obp47b, Svil, lgs, mahe, 14-3-3epsilon, Got2-RA, Obp93a, Cp18, Hers,
MetRS-m, fliI, eEF2, Pli, Ntf-2, Tsp96F, CG11198-RA, Gp93, CG32301, papi, Cdc14, SWIP, Eb1-RA, Sply, CG13531, Nct, fs(1)Ya, Gug, a, CG5359, SERCA, Swt1, S, CG33679, Sdc,
pyr, mri, regucalcin, CG34039-RA, 4E-T, Rab35, Spc105R, CG5026, Fas3, ZnT35C, Mos, fra-RA, Vps20, bnl, Nf-YC, Orc5, CG14322, mew, Ilp8, ex, fry, CG31729, Usp2, CG34346-RD, Iyd,
CG17249, Tom7, Fum2, CG3776, tinc, Pi3K92E, msl-1, l(2)37Bb, CG31176, CG3368, Orct2, CG2807, Phs, xmas, CG5151, MAGE, Glyat, Ku80, Lrch, Nin, CCT2, Hcs, Sec31, CG1737, peb,
mus101-RA, CG10445, Npc1a, Vsx2, sle, BBS1-RA, Nup188, CG14864, CG32264, CG11779-RB, Top3beta, Nxf3, btz, Dr, Ip259, ssp2, Eb1, CG14762-RA, CG14450-RA, Gdap1, Ifrd1, Sirt2, Su(dx), CG6664, Ccz1,
Nhe2, Gli, Acox3, RpL41, e(r), Cul4, comm2, CG11700, SLC5A11, Mst36Fa, msi, Rbp2-RB, Sox21b, CaMKII, CG10527, CG32176, CG2186, Gclm, nwk-RA, Oda, Idgf2, bbc-RB, CG3038, Git, ninaB,
tal-1A, Spt, CG14968, CG6398, CG5290, Vha26, Der-1, lap, CG17883, RfC3, Prip, Sulf1, Hex-A, mldr, CG33217, ph-d, vn, CG17337-RA, Fmr1, Rab1, Eaf6, CG6310, CG4230, RpL13, CG16717,
Mul1, MTA1-like, Shrm, CG42269, Sk2, Grip84, Adss, Slip1, CG4707, Polr2F, t-Grip84, Bap55, BcDNA.GH06193, Lpin, AP-2alpha, CG7546, da, Usp39, Sec24CD, Mst85C, S6KL, CG12848, CG17597, Mgstl, Mtp,
Jupiter, l(3)82Fd-RM, Mpcp2, EMC5, Pomp, atos, GlcAT-S, Nelf-A, CG42512, CG9469, Fatp1, CG13766, CG33932, AspRS, plexA-RB, Rel, Aldh-III-RI, GstE3, eIF3d1, cindr, Pof, CG43078, Socs16D, Tailor, conv,
Inx3, Atg8a, CG2765, Trissin, Rpn13, CG40045, CG9216, yki, fz, mrt, egh, sp3, Calr, Hpr1, en, daed, HBS1, cin, CG33558-RA, prel, sprt, REPTOR-BP, CG32091, CG7772, COX8,
CG5149, Pih1D1, Six4-RB, Mnt, Gpi1-RA, kra, CG6791, kune, RpS15Aa, CG12576, CG1812, CG6707, unc-45, Spn88Ea, CycE, Psi, Dbp80, sesB, mld, CdGAPr, Pde9, atms, EMC4, Tmx3, Ets97D,
kermit, PCB, Nuak, cnir, cyc, Galk, Sry-alpha, CG3726, snRNP-U1-C, CG31063, bocks, form3, CG32813-RC, nonA, hep, CG8034, mwh, Tapdelta, rad201, syndapin, CG14645, Ubr3, dnc, Set8, Lrpprc2,
Plc21C, Lcp3, NdufV3, CG14411, AcCoAS, Lim1, trio-RE, AhcyL1, RpS20, CG5946, CG34299, Corp, sog, CG4596, Nup35, mRpS11, insc, CG34371-RA, RpS12, CG3165, CG3163, CG7130, alpha-Catr, CG2926, tHMG2,
Dsp1, Tgs1, CG31798, btz-RB, GCS2alpha, Nmdar2, eEF1gamma, Asap, plx, CG7878, CheB93b-RA, CG8067, RhoU, COX7AL2, shu, lbe, feo, mamo-RC, CG15673-RC, Cdc37, CG42787-RA, kin17, Vps11, Taldo, Polr2L,
CG13868, Vha16-1, RecQ4-RA, CG7182, CG12237, pot, lute, CG43394, CG42536-RA, Gabat, P58IPK, CG31626, Gpat4, Etf-QO, Men, CG18170, RtGEF, Nup205, wun, SdhBL, Lk6, CG7600, SRPK, CG13551, CG10184,
CG31064-RE, Arp2, pdm3, Abl, CG2685, CG7523, CG10165, mthl1, Cul3, eIF3g1, CG5853, CkIIbeta, uzip, DUBAI, lok, Gr5a, Drep-2-RC, Rfx, CAH2, Qsox1, CG14646, BcDNA.GH08789, brk, CG2116, CG3529,
CG34347, CG7728, Cep135, Bsg, CG32107-RA, dao, rdgA, CG43066, cert, eIF2gamma, CG42445, Gbeta13F, CG14275, CG8547, CG8788, Map205, CG13625, msn, RluA-1, CG17681, CG34148, CG32066, Spase12, wek, CG11658,
CG3223, Oat, CG31279, CG13117, IntS12, hpo, ocm, Rme-8, msl-2, Prosbeta2R2, CG9775, qm, abd-A, E23, Samuel, Rexo5, siz, mRpS21, superdeath, Rab27, CG31126-RA, CG16753, Mzt1, CG30428, CG8010,
caps, L, l(2)gd1, norpA, CG33303-RA, CG15335-RB, CG18766, Trf4-1, CG7987, Nop17l, AsnS, mTor, 18w-RA, CG14221, CG4610, RpL10Ab, CG13955, CG7272, cpa, Glo1, CG3829, Pbp45, Usf-RB, scramb2, CG34290,
Pu, Cip4-RB, Rnb, mthl8, CG30122, CG15117-RC, chb, mRpS9, Nipsnap, mats, Acyp2, CG31495, RpS18, CG42788, CG15877, pkaap, CG42376, Cyp4d8, Tbcb, l(2)SH0834, Swip-1, Alg1, IntS8, tipE, Mbs-RA,
CG15356, timeout, tacc, CG13384, mst, lqf, CG32280, Eaf, l(3)82Fd-RB, CG6254, boi-RD, CG1103, alpha-Est1, RasGAP1, CG15601, Bdp1, CG14353-RA, CG32708-RA, CG7920, Ufl1, CG15523-RB, PCID2, MFS16, alpha-Man-Ia, CG7453,
rdgBbeta, CG30414-RA, Tet, GlyRS, Cyp40, Fatp3, pxb, CG1943, Cyp6u1, Fibp, CG34203, Vha13, Tdg, CG10602, CG6656, Fim-RD, CG17364, casp-RB, CG4036, Mvd, CG32316, lz, CG2519, CG44325, dbe,
NtR, CG42806-RB, Ns1, CG14543, Ced-12, Sema2a, Top1, Pi3K21B, CG14102-RA, Mes2, mars, Lint-1, CLIP-190, boi, plum, kto, Strn-Mlck, CG16953, TfIIFbeta, Pym, Dhpr, CG42526, Abcd3, gzl, slx1,
CG4565, tub, GLaz, Reg-2, RPA2, CG14053-RA, Ac13E, Or71a, bcd, vsg, l(3)82Fd-RJ, spri, His3.3B, tmod, CG1582, LManI, CG45218, msi-RB, CG10283-RB, tweek, CG3364, NTPase, CG34033-RA, CG8281, CG6424,
CG43965, Pp2C1, Tim23, Pvr-RA, CG43954, CG4639, ari-1, CG13373, Pbp95, CG2972, CG14778-RA, CG15404-RA, Ir7b, CG3609, CG14223, Septin4, CG12121, Glyp, CG17838-RE, CG11686, Idh3b, GYC, CG3009, Rsf1, heca,
Zfrp8-RA, CG7328, Rgl, Arts, U3-55K, Fsn, Ack, TTLL4A, MED17, CG33177, DnaJ-60, CG11836, CG15715, CheB93b, Ice2, CG8810, Cyp6a9, RpL5, Hnf4, CG11034, RpL3, miple2, ecd, CG14438-RB, MED10,
CG7518, CG2218, sli, GstE14, Wdr59, Coq2, CG15209, mus312, Dhrs4, Uba3, CG7115, CG42568, trio, CG31064, blow-RA, Pi3K68D, dgt1, vers, Idh-RC, BicC, Baldspot, CG12010-RB, Tango10, VhaAC39-1, Skp2,
p53, CG42536, Fancm, sni, CG13014, not, Vamp7, CPT2, Veneno, CG9839, Dmel\CG30456, CG5180, bowl, Dic1, Pka-R2, bbg-RC, Aldh-III-RE, Rab30, Pldn, wrm2, fal, CG34132, Targ3, SRPK-RC, CG11873-RA,
CG2889, Shmt, Cul5, CG4970, esc, Tsr1, CG8195, GstE10, CG9205, Tsf2, Aatf, CG12863, CSN5, TAF1B, Thor, Dhc36C, aPKC, CG33172, Atox1, CG43658, alphaTub84D, slp1, Tsp66E, Pdk1, Pa1,
glo, CG8435, eIF3l, CG33981, CycH-RA, shams, Diap1, LRP1, Pink1, CG33199, caz, Hsdl2, Ing3, MED21, pim, lds, Ugt301D1, wls, Sox102F, dmpd, trh, enc, Herc4, CG9436, l(2)not2,
UK114, Cisd2, Polr3E, CG8675, aurB, lig, sax-RB, BthD, CG9536, CG9743, Upf1, Pdhb, CG11563, ens-RA, ara, moi, PIG-Wa, CG34325, EMC10, l(2)dtl, gek, CG7707, CG10555, Cyp6a20, GstT1,
Lap1, drm, AIMP1, scny, CG10347, Rtnl2, MsR2, Adh, Neos, Smg6, CG3663, CG30460, CIAPIN1, CG9921, Non1, CG5973, elB, Cep164, mbl, CG13501, CROT, tex, dock, CG12288, cv-c,
CG8026, chas, Ggamma1, CG8929, Rcd2, CG32547, CG17735-RB, Hsc70-4, CG32409, l(2)k10201, loaf, eIF2Bdelta, CG6001, RhoGAPp190, btsz, CG12112, CG6788, Slh, Sema5c, pum, Nadk1a, Afti, Nup75, CG5989, CG3626,
CG8617, CDase, Nt5c, RpL22, cos, CG3788, spirit, Sgs7, Dna2, cact, CG12081, Hipk, sl, mRpS34, CG1513, swa, Pino, CG32626-RD, CG5447, nudC, CG10383, Ppa, CG4598, CG42535, ND-B17.2,
Sec15, Lrrk, eIF2B-gamma-RA, GLS, ovo, AIF, Spc105R-RA, Unc-76, Nep2, shd, CG43163, babo, CG30015, Uck, Best1, Elovl7, Pex19, CG12253, CG6230, arr, Sara, Npl4, betaTub56D, srw, nuf-RB,
Nemp, CG1074, Rpn1, CG32071, tHMG1, CG10738, Nopp140, Mfe2, udt, CG42336, Sin-RC, Not11, pr, CG15073, HSPC300, CG4789, FBXO11, CG9107, Nulp1, Vha100-2, CG18011, Taz, Ts, pnut, PIG-Wb,
Cad87A, CG14929-RA, lilli, scrib, Taf4, Frl, CG44247, sordd1, CG46491, ea, tok, Zip102B, gammaTub37C, CG13603, Eip78C, CG8191, CG9922, Hmbs, CG16903, Lar, Su(Tpl), nes, egl, Kebab, CG11275,
Mocs1, Syx16, CG32016-RC, Rnf11, Tnks, CG5214, CCT4, CG9547, Eb1-RF, CG16833-RB, CG17544, DCP2, Ace, Gdap2, Snx17, l(3)80Fj, CG14982, spn-A, mop, Wdr82, Pfrx, Pvr-RF, mEFTu2, VhaPPA1-1, RpS28a,
mfas-RJ, mlt, RpS11, wnd, CG5135, CG12825-RA, ArfGAP1, CG6583, CG32164-RA, Eph-RC, Camta, Got2, RpS2, CG17019, CG10914, Corin, magu, pyd3, sd, CG32549-RA, Chd64, kek1, pix, His3, 18w,
Rrp4-RA, Sema1b, Dhdds, CG10565, CG13771, CG32705, CG4286, CG14446-RA, CG30089, PP2A-B'-RC, PPP4R2r, Tsp42Eg, gdl, vap, LpR1, Cyp317a1, Csp, wdp, SkpA, Trf2, Adgf-A, BNIP3, Pask, dre4, CG10283,
tral, stmA, abs, CSN6, Eogt, Spt3, RpS19b, CG32473, Pten, rho-7, Tm1, hng2, rgr-RA, sad, CG13921-RC, CG43293, CG12065, rho, Mcm7, srl, dpp, aus, bdg, Prosalpha6, Adf1,
Prosalpha3, CG31715, mio, RecQ5, Nedd4, CG13004, dsd, CG15465, nrm, Atf-2, eRF1, Hsp70Ba, Dscam1, Strn-Mlck-RB, CG13949, CG11352-RD, Usp14, galla-1, Set2, bab2, CG3652, ATPCL, Nup37, Mpc1, Crag,
wge, stac, kri, CG42354, Rme-8-RA, Ndc80, Hcf, CG17691-RE, gft-RB, Prx2, MFS15, CG12974, mei-W68, CG8112, CG7668, SMC2, tej, slim, Jheh2, Rchy1, cup, OXA1L, CG7386, ETHR-RA, Tim17b,
alpha-Man-Ib, gukh, CG33947, CG9577, CG45092, sqh, Sec22, sax, ida-RA, CG10413, Cks30A, omd, CG9727, tacc-RA, CG5885, Rca1, CG31279-RB, Mitf, geko, kug, CG6428, Fim-RC, Zif, laza, CG14339,
CG11779, sick, mRpL14, Ufd1, apolpp, dpr14, CHES-1-like-RB, ClpP, Chchd2, Ire1, RhoGAP1A, CG31522, CG46311, Doc2, Rap1, phtf, MICU1, MED9, CG32767, CG8768, OstDelta, Rif1, LpR2, alpha-catenin-related-RA, CG7408,
peng, strat, CG2258, Gs1, RhoGAP15B-RB, CG11883, GstS1, Sec8, CG15279, Pex3, CG4806, Efr, TM9SF3, CG15673, CG3662, pug, CG11597, CG3437, Vps35, neb, Pez, Mps1, Mio-RE, cv, Fic,
CG15460-RC, Pglym78, mRpL11, CG31381-RA, DCTN4-p62, Fim, stau, Sin3A, Upf2, Nup62, CG5510, Dyro, CG6357, Diedel, CG42748, CG14414, Hil, CG12214-RB, CG3500, Prx3, CG6607, RpL39, CG14755-RA, CG4199, Patr-1,
CG4049, CG17746, UQCR-6.4, wcy, GEFmeso, Kat60, pic, CG11257-RA, CG15019, CG6847, DAAM, AMPKalpha, sqz, kis-RA, ball, CG11069, ATPsyndelta, Ttd14, Mdh2, sgl, dome, CG30423-RB, HDAC4, CG4984, CG2059,
BCL7-like, Brd8, CG17855, nero, CG18507-RB, disco-r, drongo-RE, CG7997, CG11180, tmod-RC, CG42306, CCT5, Dab, HemK1, cort, ND-75, mbc-RA, CG9641, CG2931, CG32301-RC, Gcn2, Mov10, GAPsec, Acsl, CG14220,
krz, aralar1, Tango9, cana, Polr2E, CG6418, Rrp4, Doc1, Axs-RB, bbc, CalpC, CG31287, sinu, LanB1, CG15530, CG14864-RA, mdu, MED1, fs(1)h, rudhira, CG30279, bsd, eIF2beta, Sos, Med,
ttm50, Hrs, CG3408, Itgbn, PIG-T, CG5646, Atg14, ATP8A, CG11737, Spt20, Pax-RF, MrgBP, Ero1L, BcDNA.LD34475, CG42496, mRpL3, Dad, scpr-C, Tom40, mtgo, prg, CG32813, Caper, CG10512-RA, CG17233,
Septin1, CG17689-RA, nub, Pop2, pll, sgg, CG2004, dar1, osa, pcs, pyd-RJ, RpL7, Lasp, CG15098, Prp3, Gpdh1, eIF3i, Pgant7, SmE, Tspo, CG31493, step, CycH, gig, CG43190,
Best2, CG13850, CG34021-RA, RluA-2, RpL11, Vps4, c12.1, MED15, MFS17, CG32920, bam, Sap47, alph, ZnT77C, gny, hay, exd, tra, ebd1, nebu, nrv1, CG43219, RhoL, CG32452, mRpL2-RA,
Ercc1, AMPdeam, CG32982, dac, Crtc, mgl, salm, Dlg5, Pdi, CanA-14F, dmrt93B, Ddx56, CG5676, CG13086, Cdep, GramD1B, fray, CG4497, Idh3a, Dg, CG33647, Ilk, CG2865, CG4297, CG32017,
CG32436, Spec2, CG9257, CG8405, inc, cbt, CG11030, QIL1, nAcRbeta-21C-RB, Spt6, fru, trio-RA, Taf1, snRNP-U1-70K, uri, CG5569, CG12728, Prosalpha7, par-1, Pka-C1, Tollo, HP5-RB, ND-PDSW, CG3505, Nup93-1,
Fer1HCH, CG30392, l(3)82Fd-RG, CG13775-RA, Sarm, Xpc, CG7943, CG12581, mkg-p, RhoGEF3, Atxn7, enok, CG11145-RA, cher, Su(H), AGO1, CG14949, mab-21, CG6654, CG16849-RA, tko, sty, RpS29, Bcat, cyr,
Dgat2, RpS6, mRpL1, brv3, ubl, MKP-4, Ide, if, Spt7, Pp2A-29B, CG1637, scat, Vps33B, GatC, Arv1, Lnk, drongo-RC, hrg, Jheh1, PGRP-SD, CG31650, ncd, Polr2K, CG30423, Sik3,
CG17266, Hmt4-20, Yeti, brn, Vps60, Men-b, CG8461, Inx2, mEFTs, Rpt5, CG34435, pns, Ptp10D, egg, CG42497, CG30016, CG32708, Hsp110, SH3PX1, CG1622, Pif1, CG32107, Gcna, grp, LysB,
CG1440, CG11859-RA, CG42694, CG8298, vls, dl, RNaseX25, Wsck, endos, tal-AA, BcDNA.GH03108, CG3793, CG11970, grh, ome, CG10947, BcDNA.GH02712, eIF4E1, dikar, mRpS30, Eph, Amph, sip1, CG42238-RA, CG14036,
mRpL53, CG7627, CG10324, Drep1, CG31705, BEST:GH12586, TTLL6B, slgA, Pez-RA, CG3534, Pxd, RnpS1, angel, agt, Gr63a, dgt3, Sms, Hus1-like, Nf-YA, CG15536, Cln7, CG30381-RB, CG9643, boca, RpL38,
Aats-lys-RC, Fdx2, Nepl4, opa, CG15082, CG14511, CG6276, CG10581, Rrp5, Asph, CG7950, CG10738-RA, SpdS, CG4627, CG8642, bonsai, Patronin, HINT1, PIG-X, CG13999, CG5787, Myc, CG12279, wde, CG7737,
CG42663-RB, grnd, Maf1, baz, N, Hecw, Smyd4-4, Pdk, Snap24, CG34313, mRpL41, tim, Opa1, Invadolysin, l(1)G0004, Ask1, CG12698, CG1896, Zip48C, Polr3H, wcd, flfl, CaBP1, GstE12, Tob,
CG14073, Adk3, Dph4, mRpL45, Parg, melt, RpL23A, Hr3, CG9240, Jon65Ai, CG13177, CG32554, CG7966, CG7509, CG15744-RA, Ipp, Tsp42Ej, CG13252, Oatp30B, shot, CG10916, Socs16D-RA, Adck1, chico, Gart,
Glut4EF, ERp44, CG17127, Pcyt1, Ptip, CG9626, nclb, CG1463, raskol, Fkbp59, mub, Pkn, Arf1, CG14480, CG14693, CG31244, Axn, fabp, Mkp3, ap, RpS28b, yem, PlexA, Rok, CG2790,
CG32170, CG13800-RA, Tfb1, CG14435, Sh3beta, Sfp26Ad, vig, CG13384-RF, otp, CG6006, Ppt2, CG9328, BEAF-32, CG30001, Sirt1, Taf3, CG7556, PGRP-LB, koi, CG6324, CG17338, Bx, CG11906, Nnk, Tctp,
Dmtn, Chro, CG32428, Hr78, Fis1, Charon, HP5, RpL36A, MRP, ND-B8, CG6443, CG42674, CG43783, CG4360, CG12194, CG8229, otu, pie, l(3)psg2, Cad99C, Ranbp21, rst, Vti1b, CG31688, CG8520,
PIP4K, ogre, CG34022-RA, Nrt, CG15822, CG14408, RabGGTa, Unc-115a, CG16718-RB, drd, trc, CG17681-RA, CG14712, CG44532, CG34317-RA, Prtl99C, DPCoAC, ckn, HmgZ, CG18065-RA, spz, CG5439, CG14408-RC, Mcr, Usp1,
CG1632, THADA, CG8420, Lpt, Wee1, tlk-RC, janA, CG12702, CG17272, subdued, Vps52, sn, CG9380, Zip88E, CG5335, CG11076, dpr13-RB, MEP-1, CG9875, okr, mRpL49, CG17494-RB, HP1D3csd, BBS1, CG5281,
cutlet, Karybeta3, Sec61alpha, CG7458, AlstR-RB, CG17292, Cdc6, CG7120, dgrn, Xpac, ZnT86D, btn, ACXD, CG4174, CG5355, mRpL13, c12.2, Wdr81, CG33228, cmet, Akap200, LysRS, Pura, TMS1-RA, Srp54k,
CG4896, out, Pms2, colt, AGO2, egr, kuk, CG31883, retinin, myd, Droj2, SCCRO4, alpha-Est8, p24-1, red, CG10863, yps, RpS19a, l(1)G0289, CG5043, Edc3, CG7378, ida, Bin1, CG4210,
Nep7, Usf, CG8093, Tsp26A, Nep1, Pdha, Targ2, Ythdc1, Efa6, ApepP, Pex23, GstE1, CG42232, Cp19, CG3358, Trpgamma, CG7785, CG17625, Prx5, Lnpk, fj, tefu, RpS27, Tpt, sll,
CG4318, dbo, fax, rpk, RpL21, SamDC, CG15435, shn, CG17636-RA, Sema2b, vito, mdcds_23070, CG11436, Pax, CG11127, Coq5, kmr, cry, Spn-RA, ctrip, eIF5B-RB, CG32767-RB, cn, CG17721, CG13515,
ATPsynG, how, CG13300, CG14810, Cont, krimp, YME1L, CG15517, Pc, Zfrp8, Cbl, Pcl, PCNA, CG11872-RA, CG5835, CG33155, CG7139, CG30100, blot-RC, CG17734, CG30269-RA, HDAC3, Vps36, CG31122, CG14244,
Top2, mam, CG17841, CG31098, pasha-RA, eRF3, bond, lama, Paics, CG3085, SCaMC, GstO2, Pde8, Cdc27, Dek, Sec61gamma, MED27, CG15658-RA, Su(var)2-10-RG, Bre1, CG31793, CG3744, spt4, orb2, Aats-gly-RB,
mRpL2, casp, CG14762, lawc, CG8326, Ugt50B3, Dif, CG8441, CG42514, CG30156, zetaCOP, Tak1, Lsd-2, Golgin97, CG10866, Rala, Pep, Zdhhc8, Mondo, Mco4, Aldh, CG13032, Nop60B, CG17124, CG42813-RA,
milt, 14-3-3zeta, nocte, beat-Ia-RA, pkm, Klp68D, CG30492-RE, sov, sei, CG4826, MESR3, Evi5, Hel89B, Vha68-1, CG16711, Csk, bdwf, lectin-24Db, Tsp42El, CG4558, mei-P22, Clic, CG31637, frc, CG1344,
CG13077, CG12581-RA, Gint3, Arfrp1, Tpr2, Vsx1, CG13192, CG8180, shi, mRpL34, Strip, Apl, alc, tay, wuho, NtR-RA, G9a, RN-tre, Ppcdc, yellow-f2, Pal1, Tbcc, bou, CG31763-RA, DCTN3-p24,
TTLL15, Hrb98DE, mld-RA, GCS1, Dim1, bip1, Cam, TM9SF4, Mtl, FANCI, Ube4B, CG10973, CkIalpha, pdgy, CG18048, CG12851, crim, CG14696-RA, Vps2, crp, PGRP-LA, ush, nemy, CG9003, Rnf146,
CG14907, CG7488, TepIV-RA, Kap-alpha3, CG2247, CG12054, Tis11, CG30338, Bicra, CG10265-RB, CG42340, O-fut2, slmo, RpL40, Pp1alpha-96A, IleRS-m, CG42353, Sting, CtsB, CG12236, Eh, RhoGAP15B, CG14074, neur, SREBP,
LamC, kek1-RA, Blos1, CG3168, Glys, CG8834, Mau2, CG17754, RIC-3, ppl, Prosbeta1, mRpL52, Pex1, CG13560-RA, CG11333, eEF5, Prosbeta5, Atg18b, mura-RC, CG7810, Rop, CG42360, CG12123, enok-RA, CG10747,
Pex14, hoip, CG14102, RpS5a, CG7006, CG13319, Glyctk, Tgt, CG10418, CG31038, Piezo, RFeSP, CG34269, RpL10, CG4278, CG43367, RhoGAP92B, CG5608, CG7530, CG6937, tey, CG31149-RA, drl, Tgi, CG6023,
CG12499, ND-13A, CG12093, CG8089, CG44004, shtd, Pen, CG7156, CG13775, ATPsynF, CG42613, Atg2, CG5913, PP2A-B'-RK, Rim2, Gadd45, e(y)3, GstT2, Idgf6, CG6678, Surf6, Klp98A, woc-RB, Adar, aSMase,
Tip60, RpS21, ear, cg-RF, RpL19, Nagk, x16, mnb, Ubr1, Btk, AnxB11, btn-RA, homer-RB, Ulp1, CG7841, CG14036-RA, CG8950, CG8249, car, Spred, CG1677, TrpRS, CG32306-RD, Bro, CG9674,
GAPcenA, mRpS17, GAA1, Arms, Aldh-III, Rbpn-5, Atg18a, B-H1, CG32772, CG6299, cno, Cys, CG10854, CG13921, r-l, Khc-73, Ufc1, CG31033-RE, pain, CG8243, CG11360, Usp8, WRNexo, cdm, ERR,
RhoGAP54D, CG43062-RA, Chi, CG5112, CG10984, Ald1, Mks1, B-H2, imd, Gnf1, CG18004, CG10254, Zip71B, eIF4G1, CG3040, Amun, Axud1, Duox, Snx3, ps-RK, Hem, CG1998, CG5708, retn, Snx27,
Dad1, CG32679-RA, Cpsf160, Adsl, CCDC53, shep, daw, BcDNA.GH06032, kuz, RpLP0-like, myo, GM130, CG30460-RB, CG2147, Dora, Df31, CG34148-RA, CG11474, CG3777, l(3)neo38, CG34396, CG6465, PolH, Nipped-B, CG6083,
jp, RpS14a, prage, Trim9, Polr1D, CG33232-RA, rtv, CG10435, Mccc1, CG6761, gus, mthl14, CG10731, CG45088, Orai, kis-RC, Sras, Plod, CG16936-RA, CG6984, Sry-beta, CG33635, CG4101, blp, Gtpx,
CG8620, Myt1, CG17838-RF, CG43886, CG11638, jb, Tg, Cmpk, PICK1, Rab23, lbk, CG14194, wdb, Mybbp1A, Nost, heph, CG3902, tty, NAT1, CG32638, bs, CG18659, Gmap, CG12384, BORCS7,
312, CG15120-RA, g, kek4, Atg5, Cp16, CG6959, Yip1d1, CG17691-RG, Npc2a, CG8516, Mgat2, CG10321, Pis, CG32365, pasi1, CG3071, RpS4, Dok, atl, Snoo-RD, RpS26, GatA, CG9008, Boot,
D, CG13148, AgmNAT, Ras64B, Exo84, RpL24, CG10209, bwa, RpL15-RB, kkv-RC, nmo, CG30099, Dref, mts, CG7255, Ggt-1, Nmda1, ihog, CG15824, Pfdn1, jing, cyp33, CG11180-RA, Tango5, CG14483,
nahoda, Galphai, Rbm13, ftz-f1, RnrL, Nrd1, CG17110, fs(1)N, mthl3, CG14450, CG9044, CG16751, CG33144, CG13339, Unr, CG5196, CG17652, dbeta3GnT, spag, syd, CG13484, AdipoR, CG15533, Ubc2, CG14780,
Hydr1, IntS4, CG8814, olf413, CG8389, Ada3, Alg9, CG15120, vir-1, Slmap, Cyfip, NKAIN, Drat, CG9332, Cpr60D, IP3K2, Dyrk3, MtnA, chif, polo, CG3918, RpL26, Ten-a, CG7227, CAH7,
CG14235-RA, aft, CG12991, Rpn8, pico, CG17145, Vps28, CG2159, Thd1-RA, Hyccin, Kif3C, CG6553, Art4, CG12929, CG5478, Pak, CG3803, betaTub60D, Phb2, tum, VhaSFD, CG31689, Taf12, pasha, raw,
ACSL1, FRG1, CG10646, CG14252, RpLP0, dare, CG5895, lin, Mct1, jbug, CG33298, jog-RB, CG14656-RA, Pur-alpha, CG6040, Pvr, zld, CG12288-RA, udd, CG42337, CG6845, ORMDL, CG11109, bchs, RASSF8,
piwi, put, CG11145, pst-RE, Acbp1, Vps26, Afg3l2, Prp31, CG11590, cta, Scsalpha2, CG1532, CG3909, mtd, CG16971, vih, Nadk1b, CG14883, Zasp52, Mer, fipi, Use1, bcn92, Kank, clu,
CG34001, pav, Spt-I, CG17078, Naa40, CG8939, CG8036, RpS7, CtsL1, Fcp3C, EloC, Or67b, Sbf
